Phenotype: Elevated bronchoalveolar lavage fluid neutrophil proportion
Species: Homo sapiens
Database: Human Phenotype Ontology gene annotations
Description: Usually, Neutrophils make up less than 3% of all cells found in the broncho-alveloar lavage fluid. In children, standard value of neutrophils is higher depending on their age (children under the age of 5 show a maximum value of 10%). This elevated cell proportion is a sign for acute and chronic infections (HP:0012387, HP:0006538) and can be associated to specific diseases.
Identifier: HP:0032977
Synonyms: Elevated level of neutrophils in broncho-alveolar lavage fluid
Parent terms: is a Abnormal cellular composition of bronchoalveolar fluid

Genes with this phenotype in their diseases (7):
- MUC5B (mucin 5B, oligomeric mucus/gel-forming): interstitial lung disease 2 (OMIM:178500)
- NKX2-1 (NK2 homeobox 1): brain-lung-thyroid syndrome (OMIM:610978, 3/6)
- SFTPA1 (surfactant protein A1): interstitial lung disease 1 (OMIM:619611, 1/2)
- SFTPA2 (surfactant protein A2): interstitial lung disease 2 (OMIM:178500)
- SFTPC (surfactant protein C): interstitial lung disease 2 (OMIM:178500)
- TERC (telomerase RNA component): interstitial lung disease 2 (OMIM:178500)
- TERT (telomerase reverse transcriptase): interstitial lung disease 2 (OMIM:178500)
